Immune deficiency familial variable
Homo sapiens, Enrichr library Rare Diseases AutoRIF Gene Lists

Set type: genes associated with a disease
Resource: https://amp.pharm.mssm.edu/geneshot/

Genes (236):
ABCD1 ABCD2 ABCD3 ABO ADA ADA2 ADM AICDA ANP32B APOBEC3G ARC ARHGEF1 ATM AURKB BAX BCL11B BCL2L1 BCL6 BCR BLK BRCA1 BRCA2 BTK C2 C3
C4A C4B C5 C6 C7 C9 CAPS CAPS2 CARMIL1 CASP1 CBL CBLB CCL11 CCL18 CCL19 CCL3 CCL3L1 CCL4 CCL5 CCR2 CCR3 CCR5 CD14 CD19 CD1A
CD1B CD1C CD1D CD22 CD24 CD27 CD28 CD34 CD38 CD3G CD4 CD40 CD40LG CD5 CD69 CD70 CD81 CD86 CDCA7 CDR1 CHUK CLEC4M COIL CRLF2 CSF2RA
CSK CTLA4 CXCR5 CYBA CYBB DAO DNMT3B DOCK8 DSP EDAR FAP FAS FASLG FCGR2A FOXP3 FYN GAPDH GATA2 GATA6 H2AX HBM HELLS HFE HLA-A HLA-B
HLA-DQA1 HLA-DQB1 HLA-DRA HLA-DRB1 HLA-DRB3 HLA-E HP HPRT1 ICOS ICOSLG IFNK IGHD IGHG3 IGHV3-23 IGHV4-34 IGLV6-57 IKBKB IKBKE IKZF1 IL10 IL13 IL15 IL17C IL1B IL21
IL21R IL3RA INS IRAK2 IRAK4 IRF2BP2 ITCH JAK1 JAK3 KIT KLRC1 KLRC2 LAT LCK LIF LIG4 LRBA LYN MAEL MAK MCEE MCHR1 MDC1 MIP MLH1
MMAA MMAB MMADHC MMUT MOK MSC MSH2 MSH3 MSH5 MSH6 MVP MYH9 MYO5A NCF2 NFATC1 NFKB1 NFKB2 NHEJ1 NLRP1 NLRP12 NLRP3 NPL NUCLEOLIN PALM PATZ1
PAX5 PDCD6 PDS5B PGM3 PIK3CB PIK3CD PIK3R1 PIP PLCG2 PML PMS2 POLK POMC PORCN PRDM1 PREP PRF1 PRKCD RAB27A RAC2 RAG1 RAG2 RALBP1 RIOX2 RNF31
SAG SAMD9L SCT SDC1 SH2D1A SHARPIN SLC11A1 SRC STAT3 STX11 STXBP2 SYCE1 SYK TAT TEC TNF TNFRSF11A TNFRSF11B TNFRSF13B TNFRSF13C TNFRSF17 TNFSF11 TNFSF13 TNFSF13B TRIM5
TST TYR UBC UNC13D UNG VASP VAV1 XIAP XRCC4 ZAP70 ZBTB24
